Set: Stabilization and expansion of the E-cadherin adherens junction
Species: Homo sapiens
Database: Harmonizome dataset PID Pathways
Link: http://public.ndexbio.org/#/network/f1a6cd94-6195-11e5-8ac5-06603eb7f303
Set type: pathway
Association: protein-pathway associations from curated pathways
Measurement: association by literature curation

Genes (40):
- ABI1 (abl interactor 1)
- ACTN1 (actinin alpha 1)
- AQP3 (aquaporin 3 (Gill blood group))
- AQP5 (aquaporin 5)
- ARF6 (ARF GTPase 6)
- CAMSAP3 (calmodulin regulated spectrin associated protein family member 3)
- CDH1 (cadherin 1)
- CTNNA1 (catenin alpha 1)
- CTNNB1 (catenin beta 1)
- CTNND1 (catenin delta 1)
- CYFIP2 (cytoplasmic FMR1 interacting protein 2)
- DIAPH1 (diaphanous related formin 1)
- EFNA1 (ephrin A1)
- EGF (epidermal growth factor)
- EGFR (epidermal growth factor receptor)
- ENAH (ENAH actin regulator)
- EPHA2 (EPH receptor A2)
- EXOC3 (exocyst complex component 3)
- EXOC4 (exocyst complex component 4)
- GIT1 (GIT ArfGAP 1)
- HGF (hepatocyte growth factor)
- IGF1R (insulin like growth factor 1 receptor)
- KIFC3 (kinesin family member C3)
- LIMA1 (LIM domain and actin binding 1)
- LPP (LIM domain containing preferred translocation partner in lipoma)
- MET (MET proto-oncogene, receptor tyrosine kinase)
- MGAT3 (beta-1,4-mannosyl-glycoprotein 4-beta-N-acetylglucosaminyltransferase)
- MYL2 (myosin light chain 2)
- MYO6 (myosin VI)
- NCK1 (NCK adaptor protein 1)
- NCKAP1 (NCK associated protein 1)
- NECTIN2 (nectin cell adhesion molecule 2)
- PIP5K1C (phosphatidylinositol-4-phosphate 5-kinase type 1 gamma)
- PLEKHA7 (pleckstrin homology domain containing A7)
- RHOA (ras homolog family member A)
- ROCK1 (Rho associated coiled-coil containing protein kinase 1)
- STX4 (syntaxin 4)
- VASP (vasodilator stimulated phosphoprotein)
- VCL (vinculin)
- ZYX (zyxin)
